Organism: Mus musculus
Source: PANTHER Pathway, Enrichment Map gene sets
Note: members projected from human orthologs

Genes (40):
Prkca Itpr1 Slc5a7 Gnb2 Gng4 Grin2b Pkn3 Gng8 Gnb3 Gnb5 Gnb1 Itpr3 Gnaq Itpr2 Prkcq Prkcd Grin2d Prkcg Gnb4 Chrm1 Gng11 Prkcb Prkce Gng10 Pkn2
Prkcz Gng3 Pkn1 Grin2c Grin1 Gng7 Chrm3 Prkch Gna14 Plcb4 Gna11 Slc18a3 Gngt2 Grin2a Prkci

Pathway: Muscarinic acetylcholine receptor 1 and 3 signaling pathway
Identifier: P00042
